Disease: maturity-onset diabetes of the young type 7
Species: Mus musculus
Database: Alliance of Genome Resources disease annotations
Description: A maturity-onset diabetes of the young that has material basis in heterozygous mutation in the KLF11 gene on chromosome 2p25.
Identifier: DOID:0111106
Synonyms: MODY7
Parent terms: is a maturity-onset diabetes of the young
Evidence codes: IEA electronic annotation

Associated genes (1):
- Klf11 (Kruppel-like transcription factor 11): implicated via orthology, IEA based on KLF11 (Hsa)
